Relations of Homo sapiens SPTBN1 in MSigDB transcription factor motif sets, through Pathway Commons

SPTBN1 has its expression controlled by AR; PGR; REPIN1; SOX9; TFAP4; ZEB1.